Organism: Homo sapiens
Source: GTRD 20.06 (part 12 of 13)
Method: at least one ChIP-seq meta-cluster of the factor in the promoter, -1000 to +100 bp from the transcription start site

Bound genes, continued:
RNU6-861P RNU6-863P RNU6-864P RNU6-866P RNU6-869P RNU6-86P RNU6-874P RNU6-875P RNU6-877P RNU6-878P RNU6-879P RNU6-87P RNU6-880P RNU6-883P RNU6-886P RNU6-889P RNU6-88P RNU6-890P RNU6-891P RNU6-892P RNU6-893P RNU6-895P RNU6-897P RNU6-899P RNU6-89P
RNU6-9 RNU6-904P RNU6-909P RNU6-90P RNU6-914P RNU6-916P RNU6-917P RNU6-920P RNU6-921P RNU6-923P RNU6-925P RNU6-927P RNU6-928P RNU6-929P RNU6-92P RNU6-932P RNU6-942P RNU6-944P RNU6-947P RNU6-949P RNU6-94P RNU6-950P RNU6-951P RNU6-953P RNU6-954P
RNU6-955P RNU6-960P RNU6-964P RNU6-972P RNU6-973P RNU6-97P RNU6-982P RNU6-993P RNU6-998P RNU6-999P RNU6ATAC RNU6ATAC11P RNU6ATAC13P RNU6ATAC14P RNU6ATAC17P RNU6ATAC19P RNU6ATAC21P RNU6ATAC2P RNU6ATAC31P RNU6ATAC32P RNU6ATAC36P RNU6ATAC38P RNU6ATAC40P RNU6ATAC41P RNU6ATAC42P
RNU6ATAC4P RNU6ATAC7P RNU6ATAC9P RNU7-1 RNU7-103P RNU7-105P RNU7-10P RNU7-116P RNU7-11P RNU7-121P RNU7-123P RNU7-124P RNU7-127P RNU7-133P RNU7-138P RNU7-140P RNU7-143P RNU7-14P RNU7-151P RNU7-156P RNU7-160P RNU7-165P RNU7-169P RNU7-170P RNU7-172P
RNU7-175P RNU7-176P RNU7-179P RNU7-182P RNU7-183P RNU7-194P RNU7-195P RNU7-19P RNU7-20P RNU7-21P RNU7-23P RNU7-25P RNU7-27P RNU7-30P RNU7-35P RNU7-41P RNU7-47P RNU7-50P RNU7-53P RNU7-54P RNU7-55P RNU7-57P RNU7-59P RNU7-60P RNU7-63P
RNU7-65P RNU7-66P RNU7-6P RNU7-70P RNU7-73P RNU7-74P RNU7-79P RNU7-7P RNU7-81P RNU7-87P RNU7-8P RNU7-95P RNU7-96P RNU7-97P RNVU1-1 RNVU1-14 RNVU1-15 RNVU1-17 RNVU1-19 RNVU1-2 RNVU1-21 RNVU1-22 RNVU1-23 RNVU1-26 RNVU1-27
RNVU1-28 RNVU1-2A RNVU1-3 RNVU1-31 RNVU1-34 RNVU1-4 RNVU1-6 RNY1 RNY1P10 RNY1P11 RNY1P13 RNY1P14 RNY1P6 RNY1P9 RNY3 RNY3P1 RNY3P11 RNY3P12 RNY3P13 RNY3P2 RNY3P7 RNY4 RNY4P14 RNY4P17 RNY4P18
RNY4P20 RNY4P27 RNY4P29 RNY4P6 RO60 ROBO1 ROBO2 ROBO3 ROBO4 ROCK1 ROCK1P1 ROCK2 ROGDI ROM1 ROMO1 ROPN1L ROR1 ROR1-AS1 ROR2 RORA RORA-AS1 RORA-AS2 RORB RORC ROS1
RP1 RP1L1 RP2 RP9 RP9P RPA1 RPA2 RPA3 RPAIN RPAP1 RPAP2 RPAP3 RPE RPEL1 RPF1 RPF2 RPGR RPGRIP1 RPGRIP1L RPH3A RPH3AL RPH3AL-AS1 RPIA RPL10 RPL10A
RPL10AP1 RPL10AP11 RPL10AP2 RPL10AP3 RPL10AP4 RPL10AP7 RPL10AP9 RPL10L RPL10P11 RPL10P12 RPL10P15 RPL10P16 RPL10P17 RPL10P18 RPL10P2 RPL10P7 RPL11 RPL11P1 RPL11P5 RPL12 RPL12P10 RPL12P12 RPL12P20 RPL12P25 RPL12P3
RPL12P36 RPL12P37 RPL12P40 RPL12P46 RPL12P6 RPL12P7 RPL13 RPL13A RPL13AP17 RPL13AP18 RPL13AP2 RPL13AP21 RPL13AP22 RPL13AP25 RPL13AP27 RPL13AP5 RPL13AP6 RPL13P RPL13P11 RPL13P14 RPL13P5 RPL13P6 RPL14 RPL14P1 RPL14P2
RPL14P3 RPL14P6 RPL15 RPL15P11 RPL15P16 RPL15P17 RPL15P20 RPL17 RPL17-C18orf32 RPL17P1 RPL17P16 RPL17P24 RPL17P28 RPL17P3 RPL17P31 RPL17P33 RPL17P34 RPL17P36 RPL17P4 RPL17P41 RPL17P43 RPL17P46 RPL17P6 RPL17P8 RPL18
RPL18A RPL18AP10 RPL18AP11 RPL18AP12 RPL18AP14 RPL18AP2 RPL18AP8 RPL18AP9 RPL18P10 RPL19 RPL19P1 RPL19P11 RPL19P13 RPL19P14 RPL19P18 RPL19P19 RPL19P6 RPL21 RPL21P111 RPL21P116 RPL21P119 RPL21P12 RPL21P122 RPL21P123 RPL21P125
RPL21P126 RPL21P128 RPL21P130 RPL21P18 RPL21P19 RPL21P2 RPL21P21 RPL21P23 RPL21P25 RPL21P26 RPL21P33 RPL21P36 RPL21P37 RPL21P42 RPL21P46 RPL21P50 RPL21P56 RPL21P57 RPL21P60 RPL21P62 RPL21P67 RPL21P7 RPL21P74 RPL21P76 RPL21P78
RPL21P85 RPL21P88 RPL21P90 RPL21P93 RPL21P96 RPL21P98 RPL22 RPL22L1 RPL22P19 RPL22P2 RPL22P20 RPL23 RPL23A RPL23AP11 RPL23AP12 RPL23AP14 RPL23AP21 RPL23AP23 RPL23AP29 RPL23AP40 RPL23AP5 RPL23AP50 RPL23AP51 RPL23AP52 RPL23AP57
RPL23AP61 RPL23AP65 RPL23AP66 RPL23AP7 RPL23AP70 RPL23AP71 RPL23AP75 RPL23AP76 RPL23AP77 RPL23AP79 RPL23AP8 RPL23AP81 RPL23AP82 RPL23AP85 RPL23AP89 RPL23AP90 RPL23AP94 RPL23P3 RPL23P5 RPL24 RPL24P4 RPL24P6 RPL24P8 RPL26 RPL26L1
RPL26L1-AS1 RPL26P10 RPL26P12 RPL26P13 RPL26P20 RPL26P22 RPL26P27 RPL26P28 RPL26P29 RPL26P30 RPL26P34 RPL26P4 RPL26P5 RPL26P6 RPL27 RPL27A RPL27AP2 RPL27P10 RPL27P11 RPL27P12 RPL27P3 RPL27P4 RPL27P5 RPL27P6 RPL27P7
RPL27P8 RPL28 RPL28P2 RPL29 RPL29P2 RPL29P21 RPL29P34 RPL29P35 RPL3 RPL30 RPL30P1 RPL30P12 RPL30P13 RPL30P16 RPL30P3 RPL30P5 RPL30P6 RPL30P9 RPL31 RPL31P12 RPL31P13 RPL31P15 RPL31P17 RPL31P19 RPL31P2
RPL31P21 RPL31P22 RPL31P23 RPL31P24 RPL31P25 RPL31P27 RPL31P28 RPL31P29 RPL31P32 RPL31P33 RPL31P34 RPL31P36 RPL31P4 RPL31P43 RPL31P46 RPL31P49 RPL31P50 RPL31P51 RPL31P58 RPL31P59 RPL31P61 RPL31P62 RPL31P64 RPL32 RPL32P1
RPL32P13 RPL32P18 RPL32P20 RPL32P23 RPL32P24 RPL32P27 RPL32P3 RPL32P30 RPL32P32 RPL34 RPL34-DT RPL34P1 RPL34P10 RPL34P11 RPL34P17 RPL34P18 RPL34P21 RPL34P22 RPL34P23 RPL34P24 RPL34P27 RPL34P29 RPL34P4 RPL34P5 RPL34P8
RPL35 RPL35A RPL35AP RPL35AP12 RPL35AP14 RPL35AP17 RPL35AP18 RPL35AP26 RPL35AP3 RPL35P1 RPL35P3 RPL35P5 RPL35P6 RPL35P9 RPL36 RPL36A RPL36A-HNRNPH2 RPL36AL RPL36AP1 RPL36AP11 RPL36AP14 RPL36AP18 RPL36AP20 RPL36AP21 RPL36AP26
RPL36AP29 RPL36AP32 RPL36AP34 RPL36AP35 RPL36AP49 RPL36AP51 RPL36P1 RPL36P10 RPL36P12 RPL36P17 RPL36P19 RPL36P20 RPL36P6 RPL37 RPL37A RPL37A-DT RPL37AP2 RPL37AP6 RPL37AP9 RPL37P14 RPL37P17 RPL37P18 RPL37P6 RPL37P9 RPL38
RPL39 RPL39L RPL39P16 RPL3L RPL3P11 RPL3P6 RPL4 RPL41 RPL4P2 RPL4P3 RPL5 RPL5P11 RPL5P13 RPL5P14 RPL5P16 RPL5P18 RPL5P2 RPL5P20 RPL5P21 RPL5P22 RPL5P23 RPL5P24 RPL5P28 RPL5P30 RPL5P31
RPL5P33 RPL5P34 RPL5P4 RPL5P7 RPL6 RPL6P1 RPL6P10 RPL6P13 RPL6P17 RPL6P21 RPL6P25 RPL6P27 RPL6P31 RPL6P6 RPL6P7 RPL7 RPL7A RPL7AP12 RPL7AP13 RPL7AP14 RPL7AP15 RPL7AP19 RPL7AP25 RPL7AP26 RPL7AP3
RPL7AP33 RPL7AP34 RPL7AP35 RPL7AP37 RPL7AP39 RPL7AP4 RPL7AP47 RPL7AP50 RPL7AP54 RPL7AP57 RPL7AP58 RPL7AP69 RPL7AP70 RPL7AP78 RPL7AP8 RPL7AP82 RPL7AP83 RPL7L1 RPL7L1P10 RPL7L1P16 RPL7L1P2 RPL7L1P9 RPL7P1 RPL7P10 RPL7P11
RPL7P17 RPL7P20 RPL7P22 RPL7P25 RPL7P28 RPL7P29 RPL7P3 RPL7P30 RPL7P35 RPL7P4 RPL7P45 RPL7P47 RPL7P49 RPL7P51 RPL7P52 RPL7P6 RPL7P7 RPL8 RPL8P3 RPL8P4 RPL8P5 RPL9 RPL9P10 RPL9P12 RPL9P13
RPL9P14 RPL9P17 RPL9P24 RPL9P28 RPL9P3 RPL9P30 RPLP0 RPLP0P10 RPLP0P12 RPLP0P2 RPLP0P3 RPLP0P4 RPLP0P6 RPLP0P8 RPLP1 RPLP1P13 RPLP1P3 RPLP1P9 RPLP2 RPLP2P1 RPLP2P4 RPN1 RPN2 RPP14 RPP21
RPP25 RPP25L RPP30 RPP38 RPP38-DT RPP40 RPPH1 RPPH1-3P RPRD1A RPRD1B RPRD2 RPRM RPRML RPS10 RPS10-NUDT3 RPS10P13 RPS10P14 RPS10P15 RPS10P24 RPS10P26 RPS10P30 RPS10P6 RPS10P8 RPS11 RPS12
RPS12P20 RPS12P25 RPS12P28 RPS12P29 RPS12P31 RPS12P6 RPS12P9 RPS13 RPS13P3 RPS13P4 RPS13P8 RPS14 RPS14P1 RPS14P10 RPS14P6 RPS15 RPS15A RPS15AP1 RPS15AP14 RPS15AP15 RPS15AP16 RPS15AP17 RPS15AP18 RPS15AP20 RPS15AP22
RPS15AP23 RPS15AP24 RPS15AP29 RPS15AP30 RPS15AP5 RPS15P7 RPS15P9 RPS16 RPS16P3 RPS17 RPS17P1 RPS17P10 RPS17P13 RPS17P3 RPS17P6 RPS17P7 RPS18 RPS18P1 RPS18P10 RPS18P3 RPS18P5 RPS18P6 RPS19 RPS19BP1 RPS2
RPS20 RPS20P15 RPS20P20 RPS20P23 RPS20P28 RPS20P29 RPS20P30 RPS20P9 RPS21 RPS21-DT RPS21P1 RPS21P5 RPS23 RPS23P1 RPS23P10 RPS23P2 RPS23P3 RPS23P8 RPS24 RPS24P12 RPS25 RPS25P10 RPS26 RPS26P12 RPS26P19
RPS26P27 RPS26P48 RPS26P9 RPS27 RPS27A RPS27AP11 RPS27AP12 RPS27AP18 RPS27AP3 RPS27AP4 RPS27AP6 RPS27AP8 RPS27L RPS27P16 RPS27P18 RPS27P26 RPS27P30 RPS27P5 RPS28 RPS28P5 RPS29 RPS29P14 RPS29P19 RPS29P20 RPS29P22
RPS29P23 RPS29P24 RPS2P1 RPS2P10 RPS2P11 RPS2P13 RPS2P15 RPS2P17 RPS2P19 RPS2P20 RPS2P24 RPS2P28 RPS2P29 RPS2P3 RPS2P31 RPS2P32 RPS2P36 RPS2P38 RPS2P39 RPS2P42 RPS2P45 RPS2P46 RPS2P49 RPS2P50 RPS2P54
RPS2P57 RPS2P6 RPS2P7 RPS2P8 RPS3 RPS3A RPS3AP10 RPS3AP22 RPS3AP26 RPS3AP28 RPS3AP34 RPS3AP37 RPS3AP38 RPS3AP46 RPS3AP48 RPS3AP55 RPS3AP6 RPS3AP7 RPS3AP9 RPS3P1 RPS3P2 RPS3P3 RPS3P4 RPS3P5 RPS4X
RPS4XP1 RPS4XP13 RPS4XP16 RPS4XP22 RPS4XP4 RPS4Y1 RPS5 RPS5P5 RPS5P6 RPS6 RPS6KA1 RPS6KA2 RPS6KA2-IT1 RPS6KA3 RPS6KA4 RPS6KA5 RPS6KA6 RPS6KB1 RPS6KB2 RPS6KC1 RPS6KL1 RPS6P1 RPS6P10 RPS6P12 RPS6P14
RPS6P16 RPS6P21 RPS6P23 RPS7 RPS7P1 RPS7P12 RPS7P14 RPS7P3 RPS7P4 RPS7P9 RPS8 RPS8P4 RPS8P5 RPS8P6 RPS8P7 RPS9 RPS9P4 RPSA RPSAP11 RPSAP16 RPSAP17 RPSAP18 RPSAP19 RPSAP20 RPSAP21
RPSAP22 RPSAP23 RPSAP25 RPSAP27 RPSAP31 RPSAP32 RPSAP33 RPSAP34 RPSAP42 RPSAP45 RPSAP49 RPSAP51 RPSAP52 RPSAP57 RPSAP62 RPSAP65 RPSAP7 RPSAP70 RPSAP71 RPSAP72 RPSAP74 RPTOR RPUSD1 RPUSD2 RPUSD3
RPUSD4 RRAD RRAGA RRAGB RRAGC RRAGC-DT RRAGD RRAS RRAS2 RRBP1 RREB1 RRM1 RRM2 RRM2B RRM2P2 RRM2P4 RRN3 RRN3P1 RRN3P4 RRP1 RRP12 RRP15 RRP1B RRP36 RRP7A
RRP7BP RRP8 RRP9 RRS1 RRS1-DT RSAD1 RSAD2 RSBN1 RSBN1L RSF1 RSKR RSL1D1 RSL24D1 RSPH1 RSPH1-DT RSPH14 RSPH3 RSPH4A RSPH9 RSPO1 RSPO2 RSPO3 RSPO4 RSPRY1 RSRC1
RSRC2 RSRP1 RSU1 RTBDN RTBDN-AS1 RTCA RTCB RTEL1 RTEL1-TNFRSF6B RTEL1P1 RTF1 RTF2 RTKN RTKN2 RTL10 RTL5 RTL8A RTL8B RTL8C RTL9 RTN1 RTN2 RTN3 RTN4 RTN4IP1
RTN4IP1P1 RTN4R RTN4RL1 RTN4RL1-AS1 RTN4RL2 RTP3 RTP4 RTRAF RTTN RUBCN RUBCNL RUFY1 RUFY2 RUFY3 RUFY4 RUMY1 RUMY2 RUNDC1 RUNDC3A RUNDC3B RUNX1T1 RUNX2 RUNX3 RUSC1 RUSC1-AS1
RUSC2 RUSF1 RUSF1-DT RUVBL1 RUVBL1-AS1 RUVBL2 RWDD1 RWDD2A RWDD2B RWDD3 RWDD3-DT RWDD4 RXFP1 RXFP4 RXRA RXRB RXRG RXYLT1 RYK RYR1 RYR2 RYR3 RYR3-DT S100A1 S100A10
S100A11 S100A12 S100A13 S100A14 S100A15A S100A16 S100A2 S100A4 S100A5 S100A6 S100A7 S100A7A S100A8 S100B S100P S100PBP S100Z S1PR1 S1PR2 S1PR3 S1PR4 S1PR5 SAA1 SAA3P SAAL1
SAC3D1 SACK1A SACK1A-AS1 SACK1B SACK1C SACK1D SACK1E SACK1F SACK1G SACK1H SACM1L SACS SAE1 SAFB SAFB2 SAG SALL1 SALL2 SALL3 SALL4 SALRNA2 SAMD10 SAMD11 SAMD12 SAMD13
SAMD14 SAMD15 SAMD3 SAMD4A SAMD4B SAMD5 SAMD8 SAMD9 SAMD9L SAMHD1 SAMM50 SAMM50P1 SAMMSON SAMSN1 SAMSN1-AS1 SAMTOR SANBR SAP130 SAP18 SAP18P1 SAP18P3 SAP30 SAP30-DT SAP30BP SAP30BP-AS1
SAP30L SAP30L-AS1 SAPCD1 SAPCD2 SAR1A SAR1B SARAF SARDH SARM1 SARNP SARS1 SARS2 SART1 SART3 SASH1 SASH3 SASS6 SAT1 SAT1-DT SAT2 SATB1 SATB2 SATB2-AS1 SATL1 SAV1
SAXO1 SAXO2 SAXO3 SAXO5 SAXO6 SAYSD1 SBDS SBDSP1 SBF1 SBF1P1 SBF1P2 SBF2 SBF2-AS1 SBK1 SBK2 SBK3 SBNO1 SBNO1-AS1 SBNO2 SBSPON SC5D SCAANT1 SCAF1 SCAF11 SCAF4
SCAF8 SCAI SCAMP1 SCAMP1-AS1 SCAMP2 SCAMP3 SCAMP4 SCAMP5 SCAND1 SCAND3 SCAND3-AS1 SCAP SCAPER SCARA3 SCARA5 SCARB1 SCARB2 SCARF1 SCARF2 SCARNA1 SCARNA11 SCARNA13 SCARNA16 SCARNA17 SCARNA18B
SCARNA2 SCARNA20 SCARNA21B SCARNA3 SCARNA4 SCARNA5 SCARNA6 SCARNA8 SCARNA9 SCART1 SCAT1 SCAT2 SCAT8 SCCPDH SCD SCD5 SCDAL SCFD1 SCFD2 SCFD2-AS1 SCG3 SCG5 SCG5-AS1 SCGB1A1 SCGB1C1
SCGB1D1 SCGB1D4 SCGB2A2 SCGB2B2 SCGB3A1 SCGB3A2 SCGN SCHIP1 SCIMP SCIN SCIRT SCLT1 SCLY SCMH1 SCMH1-DT SCML2 SCML2P1 SCML4 SCN10A SCN11A SCN1A SCN1B SCN2A SCN2B SCN3A
SCN3B SCN4A SCN4B SCN5A SCN7A SCN8A SCN9A SCNN1A SCNN1B SCNN1D SCNN1G SCO1 SCO2 SCOC SCP2 SCP2D1 SCPEP1 SCRIB SCRN1 SCRN2 SCRN3 SCRT1 SCRT2 SCTR SCTR-AS1
SCUBE1 SCUBE1-AS1 SCUBE2 SCUBE3 SCX SCYL1 SCYL2 SCYL2P1 SCYL3 SDAD1 SDAD1-AS1 SDAD1P1 SDC1 SDC2 SDC3 SDC4 SDCBP SDCBP2 SDCBP2-AS1 SDCCAG8 SDE2 SDF2 SDF2L1 SDF4 SDHA
SDHAF1 SDHAF2 SDHAF3 SDHAF4 SDHAP1 SDHAP2 SDHAP3 SDHAP4 SDHB SDHC SDHD SDK1 SDK1-AS1 SDK2 SDK2-AS1 SDR16C5 SDR16C6P SDR39U1 SDR42E1 SDR42E1P2 SDR42E1P5 SDS SDSL SEC11A SEC11C
SEC13 SEC14L1 SEC14L2 SEC14L4 SEC14L5 SEC16A SEC1P SEC22A SEC22B SEC22C SEC23A SEC23A-AS1 SEC23B SEC23IP SEC24A SEC24B SEC24B-AS1 SEC24C SEC24D SEC31A SEC31B SEC61A1 SEC61A2 SEC61B SEC61G
SEC61G-DT SEC62 SEC63 SECISBP2 SECISBP2L SECTM1 SEH1L SEL1L SEL1L2 SEL1L3 SELE SELENBP1 SELENOF SELENOH SELENOI SELENOK SELENOM SELENON SELENOO SELENOOLP SELENOP SELENOS SELENOT SELENOTP2 SELENOV
SELENOW SELL SELP SELPLG SEM1 SEMA3A SEMA3B SEMA3C SEMA3D SEMA3E SEMA3F SEMA3F-AS1 SEMA3G SEMA4A SEMA4B SEMA4C SEMA4D SEMA4F SEMA4G SEMA5A SEMA5B SEMA6A SEMA6A-AS1 SEMA6A-AS2 SEMA6B
SEMA6C SEMA6D SEMA7A SEMG1 SENCR SENP1 SENP2 SENP3 SENP5 SENP6 SENP7 SENP8 SEPHS1 SEPHS1P6 SEPHS2 SEPSECS SEPTIN1 SEPTIN10 SEPTIN11 SEPTIN12 SEPTIN2 SEPTIN3 SEPTIN4 SEPTIN4-AS1 SEPTIN5
SEPTIN6 SEPTIN7 SEPTIN7-DT SEPTIN7P1 SEPTIN7P11 SEPTIN7P12 SEPTIN7P13 SEPTIN7P2 SEPTIN7P6 SEPTIN7P9 SEPTIN8 SEPTIN9 SEPTIN9-DT SERAC1 SERBP1 SERF2 SERGEF SERHL SERHL2 SERINC1 SERINC2 SERINC3 SERINC4 SERINC5 SERP1
SERP2 SERPINA12 SERPINA2 SERPINA5 SERPINA6 SERPINA7P1 SERPINB1 SERPINB10 SERPINB11 SERPINB13 SERPINB2 SERPINB5 SERPINB6 SERPINB7 SERPINB8 SERPINB8P1 SERPINB9 SERPINC1 SERPINE1 SERPINE2 SERPINE3 SERPINF1 SERPING1 SERPINH1 SERPINI1
SERPINI2 SERTAD1 SERTAD2 SERTAD3 SERTAD3-AS1 SERTAD4 SERTM1 SERTM2 SESN1 SESN2 SESN3 SESTD1 SET SETBP1 SETBP1-DT SETD1A SETD1B SETD2 SETD3 SETD4 SETD5 SETD6 SETD9 SETDB1 SETDB2
SETMAR SETSIP SETX SEZ6 SEZ6L SEZ6L2 SF1 SF3A1 SF3A2 SF3A3 SF3A3P1 SF3B1 SF3B2 SF3B3 SF3B4 SF3B5 SF3B6 SFI1 SFMBT1 SFMBT2 SFN SFPQ SFR1 SFRP1 SFRP2
SFRP4 SFRP5 SFSWAP SFT2D1 SFT2D2 SFT2D3 SFTA2 SFTA3 SFTPA1 SFTPB SFTPC SFTPD SFXN1 SFXN2 SFXN3 SFXN4 SFXN5 SGCA SGCB SGCD SGCE SGF29 SGIP1 SGK1 SGK2
SGK3 SGMS1 SGMS2 SGO1 SGO2 SGPL1 SGPP1 SGSH SGSM1 SGSM2 SGSM3 SGTA SGTB SH2B1 SH2B2 SH2B3 SH2D1A SH2D1B SH2D2A SH2D3A SH2D3C SH2D4A SH2D4B SH2D5 SH2D6
SH2D7 SH3BGR SH3BGRL SH3BGRL2 SH3BGRL3 SH3BP1 SH3BP2 SH3BP4 SH3BP5 SH3BP5-AS1 SH3BP5L SH3D19 SH3GL1 SH3GL1P1 SH3GL2 SH3GL3 SH3GLB1 SH3GLB2 SH3KBP1 SH3PXD2A SH3PXD2A-AS1 SH3PXD2B SH3RF1 SH3RF2 SH3RF3
SH3TC1 SH3TC2 SH3TC2-DT SH3YL1 SHANK1 SHANK2 SHANK2-AS3 SHARPIN SHB SHBG SHC1 SHC4 SHCBP1 SHCBP1L SHD SHE SHF SHFL SHH SHISA2 SHISA3 SHISA4 SHISA5 SHISA6 SHISA7
SHISA8 SHISA9 SHISAL2A SHISAL2B SHKBP1 SHLD1 SHLD2 SHLD3 SHMT1 SHMT2 SHOC1 SHOC2 SHOX2 SHPK SHPRH SHQ1 SHROOM1 SHROOM3 SHROOM4 SHTN1 SI SIAE SIAH1 SIAH2 SIAH3
SIDT1 SIDT2 SIGIRR SIGLEC1 SIGLEC10 SIGLEC12 SIGLEC14 SIGLEC15 SIGLEC16 SIGLEC17P SIGLEC5 SIGLEC6 SIGLEC7 SIGLEC8 SIGLEC9 SIGLECL1 SIGMAR1 SIK2 SIK3 SIKE1 SIL1 SIM1 SIM2 SIMC1 SIN3A
SIN3B SINHCAF SINHCAFP3 SIPA1 SIPA1L1 SIPA1L1-AS1 SIPA1L2 SIPA1L3 SIRAL1 SIRAL2 SIRLNT SIRPA SIRPB1 SIRPB2 SIRPB3P SIRPD SIRPG SIRPG-AS1 SIRT1 SIRT2 SIRT3 SIRT4 SIRT5 SIRT6 SIRT7
SIVA1 SIX1 SIX2 SIX3 SIX3-AS1 SIX4 SIX5 SIX6 SKA1 SKA2 SKA3 SKAP1 SKAP1-AS2 SKAP2 SKI SKIC2 SKIC3 SKIC8 SKIDA1 SKIL SKOR1 SKOR1-AS1 SKOR2 SKP1 SKP2
SLA SLA2 SLAIN1 SLAIN2 SLAMF1 SLAMF6 SLAMF7 SLAMF8 SLAMF9 SLBP SLC10A1 SLC10A3 SLC10A4 SLC10A6 SLC10A7 SLC11A1 SLC11A2 SLC12A1 SLC12A2 SLC12A2-DT SLC12A3 SLC12A4 SLC12A5 SLC12A5-AS1 SLC12A6
SLC12A7 SLC12A8 SLC12A9 SLC12A9-AS1 SLC13A1 SLC13A2 SLC13A3 SLC13A4 SLC13A5 SLC14A1 SLC14A2 SLC15A1 SLC15A2 SLC15A3 SLC15A4 SLC16A1 SLC16A10 SLC16A11 SLC16A12 SLC16A12-AS1 SLC16A13 SLC16A14 SLC16A14P1 SLC16A2 SLC16A3
SLC16A4 SLC16A5 SLC16A6 SLC16A7 SLC16A8 SLC16A9 SLC17A2 SLC17A3 SLC17A4 SLC17A5 SLC17A6-DT SLC17A7 SLC17A8 SLC17A9 SLC18A1 SLC18A2 SLC18A2-AS1 SLC18A3 SLC18B1 SLC19A1 SLC19A2 SLC19A3 SLC1A1 SLC1A2 SLC1A2-AS2
SLC1A3 SLC1A3-AS1 SLC1A4 SLC1A5 SLC1A6 SLC1A7 SLC20A1 SLC20A2 SLC22A1 SLC22A10 SLC22A11 SLC22A13 SLC22A14 SLC22A15 SLC22A16 SLC22A17 SLC22A2 SLC22A20P SLC22A23 SLC22A4 SLC22A5 SLC22A6 SLC22A7 SLC22A8 SLC23A1
SLC23A2 SLC23A3 SLC24A1 SLC24A3 SLC24A3-AS1 SLC24A4 SLC25A1 SLC25A10 SLC25A11 SLC25A12 SLC25A13 SLC25A14 SLC25A15 SLC25A16 SLC25A17 SLC25A18 SLC25A19 SLC25A1P5 SLC25A2 SLC25A20 SLC25A21 SLC25A22 SLC25A23 SLC25A24 SLC25A25
SLC25A26 SLC25A27 SLC25A28 SLC25A29 SLC25A3 SLC25A30 SLC25A31 SLC25A32 SLC25A33 SLC25A34 SLC25A35 SLC25A36 SLC25A37 SLC25A38 SLC25A39 SLC25A39P2 SLC25A3P1 SLC25A4 SLC25A40 SLC25A41 SLC25A42 SLC25A43 SLC25A44 SLC25A45 SLC25A46
SLC25A48 SLC25A5 SLC25A5-AS1 SLC25A51 SLC25A51P4 SLC25A52 SLC25A53 SLC25A5P1 SLC25A5P5 SLC25A6 SLC25A6P1 SLC25A6P3 SLC25A6P6 SLC26A1 SLC26A10P SLC26A11 SLC26A2 SLC26A3 SLC26A4 SLC26A5 SLC26A6 SLC26A7 SLC26A8 SLC26A9 SLC27A1
SLC27A2 SLC27A3 SLC27A4 SLC27A5 SLC27A6 SLC28A2 SLC28A2-AS1 SLC29A1 SLC29A2 SLC29A3 SLC2A1 SLC2A1-DT SLC2A10 SLC2A11 SLC2A12 SLC2A13 SLC2A14 SLC2A2 SLC2A3 SLC2A4 SLC2A4RG SLC2A5 SLC2A6 SLC2A7 SLC2A8
SLC2A9 SLC2A9-AS1 SLC30A1 SLC30A10 SLC30A2 SLC30A3 SLC30A4 SLC30A5 SLC30A6 SLC30A6-DT SLC30A7 SLC30A8 SLC30A9 SLC31A1 SLC31A2 SLC32A1 SLC33A1 SLC33A2 SLC34A1 SLC34A2 SLC34A3 SLC35A1 SLC35A2 SLC35A3 SLC35A4
SLC35A5 SLC35B1 SLC35B2 SLC35B3 SLC35B4 SLC35C1 SLC35D1 SLC35D2 SLC35D3 SLC35D4 SLC35E1 SLC35E2B SLC35E3 SLC35E4 SLC35F1 SLC35F2 SLC35F3 SLC35F4 SLC35F5 SLC35F6 SLC35G1 SLC35G2 SLC35G6 SLC35H1 SLC36A1
SLC36A2 SLC36A3 SLC36A4 SLC37A1 SLC37A2 SLC37A3 SLC37A4 SLC38A1 SLC38A10 SLC38A11 SLC38A12 SLC38A2 SLC38A2-AS1 SLC38A3 SLC38A4 SLC38A4-AS1 SLC38A5 SLC38A6 SLC38A7 SLC38A8 SLC38A9 SLC39A1 SLC39A10 SLC39A11 SLC39A12
SLC39A12-AS1 SLC39A13 SLC39A13-AS1 SLC39A14 SLC39A2 SLC39A3 SLC39A4 SLC39A5 SLC39A6 SLC39A7 SLC39A8 SLC39A9 SLC3A1 SLC3A2 SLC40A1 SLC41A1 SLC41A2 SLC41A3 SLC41A3-AS1 SLC43A1 SLC43A2 SLC43A3 SLC44A1 SLC44A2 SLC44A3
SLC44A3-AS1 SLC44A5 SLC45A1 SLC45A2 SLC45A3 SLC45A4 SLC45A4-AS1 SLC46A1 SLC46A2 SLC46A3 SLC47A1 SLC47A1P1 SLC47A2 SLC48A1 SLC49A3 SLC49A4 SLC4A1 SLC4A10 SLC4A11 SLC4A1AP SLC4A2 SLC4A3 SLC4A4 SLC4A5 SLC4A7
SLC4A8 SLC4A8-AS1 SLC4A9 SLC50A1 SLC51A SLC51B SLC52A2 SLC52A3 SLC5A1 SLC5A10 SLC5A11 SLC5A12 SLC5A2 SLC5A3 SLC5A5 SLC5A6 SLC5A8 SLC5A9 SLC60A1 SLC60A2 SLC60A2-DT SLC61A1 SLC66A1 SLC66A1LP SLC66A2
SLC66A2P1 SLC66A2P2 SLC66A3 SLC67A1 SLC67A2 SLC68A1 SLC6A1 SLC6A11 SLC6A12 SLC6A13 SLC6A15 SLC6A16 SLC6A17 SLC6A18 SLC6A19 SLC6A2 SLC6A20 SLC6A3 SLC6A4 SLC6A5 SLC6A6 SLC6A8 SLC6A9 SLC71A1 SLC71A2
SLC71A3P SLC75A1 SLC7A1 SLC7A10 SLC7A11 SLC7A11-AS1 SLC7A14 SLC7A15P SLC7A2 SLC7A3 SLC7A5 SLC7A5-AS1 SLC7A5P1 SLC7A6 SLC7A6OS SLC7A7 SLC7A8 SLC7A9 SLC8A1 SLC8A2 SLC8A3 SLC8B1 SLC9A1 SLC9A2 SLC9A3
SLC9A3-OT1 SLC9A3P2 SLC9A3P3 SLC9A4 SLC9A5 SLC9A6 SLC9A7 SLC9A7P1 SLC9A8 SLC9A9-AS1 SLC9B1 SLC9B1P3 SLC9B2 SLC9C2 SLC9D1 SLCO1A2 SLCO1B3 SLCO1B3-SLCO1B7 SLCO2A1 SLCO2B1 SLCO3A1 SLCO4A1 SLCO4A1-AS1 SLCO4C1 SLCO5A1
SLCO5A1-AS1 SLCO6A1 SLEAR SLF1 SLF2 SLFN11 SLFN12 SLFN12L SLFN13 SLFN5 SLFNL1 SLFNL1-AS1 SLIRP SLIRP-OT1 SLIT1 SLIT2 SLIT3 SLITRK1 SLITRK3 SLITRK5 SLITRK6 SLK SLMAP SLN SLTM
SLU7 SLURP1 SLX4 SLX4IP SLX9 SMAD1 SMAD1-AS2 SMAD2 SMAD3 SMAD3-AS1 SMAD4 SMAD5 SMAD6 SMAD7 SMAD9 SMAGP SMAP1 SMAP2 SMARCA2 SMARCA4 SMARCA5 SMARCAD1 SMARCAD1-DT SMARCAL1 SMARCB1
SMARCC1 SMARCC2 SMARCD1 SMARCD2 SMARCD3 SMARCE1 SMARCE1P1 SMARCE1P5 SMBD1P SMC1A SMC1B SMC2 SMC3 SMC4 SMC5 SMC6 SMCHD1 SMCO1 SMCO2 SMCO4 SMCR8 SMDT1 SMG1 SMG1P1 SMG1P3
SMG1P5 SMG5 SMG6 SMG7 SMG7-AS1 SMG8 SMG9 SMIM1 SMIM10 SMIM10L1 SMIM10L2A SMIM11P2 SMIM12 SMIM13 SMIM14 SMIM14-DT SMIM15 SMIM15P2 SMIM18 SMIM19 SMIM2-AS1 SMIM20 SMIM21 SMIM22 SMIM23
SMIM24 SMIM26 SMIM29 SMIM29-AS1 SMIM30 SMIM31 SMIM32 SMIM33 SMIM35 SMIM43 SMIM45 SMIM47 SMIM5 SMIM7 SMIM9 SMKR1 SMNDC1 SMO SMOC1 SMOC2 SMOX SMPD1 SMPD2 SMPD3 SMPD4
SMPD4BP SMPD4P1 SMPDL3A SMPDL3B SMR3B SMS SMTN SMTNL2 SMU1 SMUG1 SMUG1-AS1 SMUG1P1 SMURF1 SMURF2 SMYD1 SMYD2 SMYD3 SMYD3-AS1 SMYD4 SMYD5 SNAI1 SNAI2 SNAI3 SNAI3-AS1 SNAP23
SNAP23P1 SNAP25 SNAP25-AS1 SNAP29 SNAP47 SNAP91 SNAPC1 SNAPC2 SNAPC3 SNAPC4 SNAPC5 SNAPIN SNCA SNCA-AS1 SNCAIP SNCAIP-AS3 SNCB SNCG SND1 SND1-IT1 SNED1 SNF8 SNHG1 SNHG10 SNHG11
SNHG12 SNHG15 SNHG16 SNHG17 SNHG18 SNHG19 SNHG20 SNHG21 SNHG25 SNHG26 SNHG28 SNHG29 SNHG3 SNHG31 SNHG32 SNHG33 SNHG4 SNHG5 SNHG7 SNHG8 SNIP1 SNN SNORA11B SNORA11F SNORA13
SNORA14B SNORA16A SNORA16B SNORA17A SNORA17B SNORA18 SNORA1B SNORA21 SNORA22C SNORA23 SNORA24 SNORA24B SNORA26 SNORA28 SNORA29 SNORA2A SNORA2B SNORA2C SNORA31 SNORA36C SNORA38 SNORA3A SNORA3C SNORA4 SNORA40
SNORA40C SNORA41B SNORA44 SNORA47 SNORA48 SNORA50A SNORA50B SNORA50C SNORA51 SNORA52 SNORA53 SNORA57 SNORA59A SNORA60 SNORA61 SNORA63 SNORA63D SNORA63E SNORA64 SNORA68 SNORA70D SNORA70G SNORA70J SNORA71D SNORA71E
SNORA72 SNORA73A SNORA73B SNORA74A SNORA74B SNORA74C-1 SNORA74D SNORA75 SNORA77B SNORA78 SNORA79B SNORA7A SNORA7B SNORA80A SNORA80B SNORA84 SNORA9 SNORA9B SNORC SNORD10 SNORD101 SNORD104 SNORD109A SNORD110 SNORD111
SNORD112 SNORD113-1 SNORD114-1 SNORD114-10 SNORD114-11 SNORD114-2 SNORD114-20 SNORD114-22 SNORD114-23 SNORD114-25 SNORD114-31 SNORD115-1 SNORD115-29 SNORD115-35 SNORD115-39 SNORD115-6 SNORD116-21 SNORD116-22 SNORD116-23 SNORD116-26 SNORD116-27 SNORD116-28 SNORD116-29 SNORD116-9 SNORD117
SNORD118 SNORD12 SNORD12B SNORD12C SNORD13 SNORD13D SNORD13P1 SNORD13P3 SNORD14B SNORD14D SNORD14E SNORD15A SNORD15B SNORD17 SNORD18B SNORD18C SNORD19 SNORD1A SNORD1B SNORD1C SNORD2 SNORD22 SNORD23 SNORD25 SNORD26
SNORD27 SNORD28 SNORD29 SNORD30 SNORD32A SNORD33 SNORD34 SNORD35A SNORD35B SNORD36A SNORD36C SNORD38A SNORD38B SNORD38D SNORD3H SNORD3J SNORD41 SNORD42A SNORD42B SNORD43 SNORD45C SNORD46 SNORD48 SNORD49A SNORD4A
SNORD5 SNORD50B SNORD53B SNORD54 SNORD55 SNORD57 SNORD58A SNORD58B SNORD59A SNORD60 SNORD61 SNORD62A SNORD63 SNORD66 SNORD69 SNORD7 SNORD70 SNORD70B SNORD71 SNORD82 SNORD83A SNORD84 SNORD92 SNORD93 SNORD94
SNORD95 SNORD96A SNORD96B SNORD97 SNPH SNRK SNRNP200 SNRNP25 SNRNP27 SNRNP35 SNRNP40 SNRNP48 SNRNP70 SNRPA SNRPA1 SNRPA1-DT SNRPB SNRPB2 SNRPC SNRPCP11 SNRPD1 SNRPD2 SNRPD3 SNRPE SNRPEP8
SNRPEP9 SNRPF SNRPF-DT SNRPFP4 SNRPG SNRPGP16 SNRPGP19 SNRPGP8 SNRPN SNTA1 SNTB1 SNTB1-AS2 SNTB2 SNTG1 SNTG2 SNU13 SNUPN SNURF SNW1 SNX1 SNX10 SNX10-AS1 SNX11 SNX12 SNX13
SNX14 SNX15 SNX16 SNX17 SNX18 SNX19 SNX2 SNX20 SNX21 SNX22 SNX24 SNX25 SNX25P1 SNX27 SNX29 SNX29P2 SNX2P2 SNX3 SNX30 SNX30-DT SNX31 SNX32 SNX33 SNX4 SNX5
SNX6 SNX7 SNX8 SNX9 SOAT1 SOAT2 SOBP SOCS1 SOCS2 SOCS2-AS1 SOCS3 SOCS3-DT SOCS4 SOCS5 SOCS5P1 SOCS5P5 SOCS6 SOCS7 SOD1 SOD2 SOD3 SOHLH2 SON SORBS1 SORBS2
SORBS2-AS1 SORBS3 SORCS1 SORCS2 SORCS3 SORCS3-AS1 SORD SORD2P SORL1 SORL1-AS1 SORT1 SOS1 SOS2 SOST SOSTDC1 SOWAHA SOWAHB SOWAHC SOWAHCP5 SOWAHD SOX1 SOX10 SOX11 SOX12 SOX13
SOX14 SOX18 SOX2-OT SOX21 SOX21-AS1 SOX30 SOX5 SOX6 SOX7 SOX7-AS1 SOX8 SOX9 SOX9-AS1 SP1 SP100 SP110 SP140 SP140L SP2 SP3 SP4 SP5 SP6 SP7 SP8
SPA17 SPAAR SPACA1 SPACA3 SPACA5 SPACA6 SPACA6-AS1 SPACA7 SPACA9 SPAG1 SPAG16 SPAG17 SPAG4 SPAG5 SPAG6 SPAG7 SPAG8 SPAG9 SPAM1 SPARC SPARCL1 SPART SPART-AS1 SPAST SPATA1
SPATA12 SPATA13 SPATA13-AS1 SPATA17 SPATA19 SPATA2 SPATA20 SPATA21 SPATA22 SPATA24 SPATA2L SPATA3 SPATA3-AS1 SPATA31F1 SPATA31G1 SPATA31H1 SPATA32 SPATA33 SPATA4 SPATA41 SPATA46 SPATA6L SPATA7 SPATA9 SPATC1
SPATC1L SPATS1 SPATS2 SPATS2L SPC24 SPC25 SPCS1 SPCS2 SPCS2P1 SPCS3 SPCS3-AS1 SPDL1 SPDYA SPDYC SPECC1 SPECC1-DT SPECC1L SPECC1L-ADORA2A SPEF1 SPEF2 SPEG SPEM2 SPEN SPEN-AS1 SPESP1
SPG11 SPG21 SPHK1 SPHK2 SPI1 SPIC SPICE1 SPICP3 SPICP4 SPICP5 SPIDR SPIN1 SPIN2A SPIN2B SPIN3 SPIN4 SPINDOC SPINK1 SPINK13 SPINK2 SPINK4 SPINK5 SPINK7 SPINK8 SPINK9
SPINT1 SPINT1-AS1 SPINT2 SPINT3 SPINT4 SPIRE1 SPIRE2 SPMAP2 SPMAP2L SPMIP11 SPMIP2 SPMIP3 SPMIP4 SPMIP5 SPMIP6 SPMIP7 SPMIP8 SPMIP9 SPN SPNS1 SPNS2 SPNS3 SPO11 SPOCD1 SPOCK1
SPOCK2 SPOCK3 SPON1 SPON2 SPOP SPOPL SPOUT1 SPP1 SPP2 SPPL2A SPPL2B SPPL3 SPR SPRED1 SPRED2 SPRED3 SPRING1 SPRR2D SPRR5 SPRTN SPRY1 SPRY2 SPRY3 SPRY4 SPRYD3
SPRYD4 SPRYD7 SPSB1 SPSB3 SPSB4 SPTA1 SPTAN1 SPTB SPTBN1 SPTBN2 SPTBN4 SPTBN5 SPTLC1 SPTLC1P4 SPTLC2 SPTLC3 SPTSSA SPTSSB SPTY2D1 SPX SQLE SQLE-DT SQOR SQSTM1 SQSTM1P1
SRA1 SRARP SRBD1 SRC SRCAP SRCAP-AS1 SRCIN1 SRD5A1 SRD5A3 SRD5A3-AS1 SREBF1 SREBF2 SREK1 SREK1IP1 SREK1IP1P2 SRF SRFBP1 SRGAP1 SRGAP2 SRGAP2B SRGAP2C SRGAP3 SRGAP3-AS3 SRGN SRI
SRL SRM SRMS SRP14 SRP14-DT SRP14P2 SRP14P3 SRP14P4 SRP19 SRP54 SRP68 SRP68P1 SRP72 SRP72P2 SRP9 SRPK1 SRPK2 SRPK2P1 SRPK3 SRPRA SRPRB SRR SRRD SRRM1 SRRM2
SRRM2-AS1 SRRM3 SRRM4 SRRM5 SRRT SRSF1 SRSF10 SRSF11 SRSF12 SRSF2 SRSF3 SRSF4 SRSF5 SRSF6 SRSF7 SRSF8 SRSF9 SRXN1 SS18 SS18L1 SS18L2 SSB SSBL5P SSBP1 SSBP2
SSBP3 SSBP3P5 SSBP4 SSC4D SSC5D SSH1 SSH2 SSH3 SSNA1 SSPN SSPN-AS1 SSPOP SSR1 SSR1P2 SSR2 SSR3 SSR4 SSR4P1 SSRP1 SST SSTR1 SSTR2 SSTR3 SSTR4 SSTR5
SSTR5-AS1 SSU72 SSU72-AS1 SSU72L6 SSUH2 SSX2IP SSX5 ST13 ST13P15 ST13P19 ST13P4 ST13P9 ST14 ST18 ST18-AS3 ST20 ST20-MTHFS ST3GAL1 ST3GAL2 ST3GAL3 ST3GAL4 ST3GAL5 ST3GAL6 ST6GAL1 ST6GAL2
ST6GALNAC1 ST6GALNAC2 ST6GALNAC2P1 ST6GALNAC3 ST6GALNAC4 ST6GALNAC5 ST6GALNAC6 ST7-AS1 ST7-AS2 ST7-OT4 ST7L ST8SIA1 ST8SIA2 ST8SIA3 ST8SIA4 ST8SIA5 ST8SIA5-DT ST8SIA6 ST8SIA6-AS1 STAB1 STAB2 STAC STAC2 STAC3 STAG1
STAG1-DT STAG2 STAG3 STAG3L3 STAG3L4 STAG3L5P STAM STAM-DT STAM2 STAMBP STAMBPL1 STAP1 STAP2 STAR STARD10 STARD13 STARD13-AS STARD3 STARD3NL STARD4 STARD4-AS1 STARD5 STARD6 STARD7 STARD8
STARD9 STAT1 STAT2 STAT3 STAT4-AS1 STAT5A STAT5B STAT6 STATH STAU1 STAU2 STAU2-AS1 STBD1 STBD1P1 STC1 STC2 STEAP1 STEAP1B-AS1 STEAP2 STEAP2-AS1 STEAP3 STEAP4 STEEP1 STIL STIM1
STIM1-AS1 STIM2 STIM2-AS1 STIMATE STIMATE-MUSTN1 STING1 STIP1 STK10 STK11 STK11IP STK16 STK17A STK17B STK24 STK25 STK26 STK3 STK31 STK32A STK32B STK32C STK33 STK35 STK36 STK38
STK38L STK39 STK4 STK4-DT STK40 STKLD1 STMN1 STMN2 STMN3 STMN4 STMND1 STMP1 STN1 STOM STOML1 STOML2 STOML3 STON1 STON1-GTF2A1L STON2 STOX1 STOX2 STPG1 STPG2 STPG3
STPG3-AS1 STPG4 STRA6 STRADA STRADB STRAP STRBP STRIP1 STRIP2 STRIT1 STRN STRN3 STRN4 STS STT3A STT3A-AS1 STT3B STUB1 STUB1-DT STUM STX10 STX11 STX12 STX16 STX16-NPEPL1
STX17 STX18 STX18-AS1 STX18-IT1 STX18P1 STX19 STX1A STX1B STX2 STX3 STX4 STX5 STX5-DT STX6 STX7 STX8 STXBP1 STXBP2 STXBP3 STXBP4 STXBP5 STXBP5-AS1 STXBP5L STXBP6 STYK1
STYX STYXL1 STYXL2 SUB1 SUCLA2 SUCLA2-AS1 SUCLA2P2 SUCLG1 SUCLG2 SUCLG2-DT SUCO SUDS3 SUFU SUGCT SUGCT-AS1 SUGP1 SUGP2 SUGT1 SUGT1-DT SUGT1P1 SUGT1P2 SUGT1P3 SUGT1P4-STRA6LP SUGT1P4-STRA6LP-CCDC180 SULF1
SULF2 SULT1A1 SULT1A2 SULT1B1 SULT1C2 SULT1C4 SULT2B1 SULT6B1 SUMF2 SUMO1 SUMO2 SUMO2P12 SUMO2P13 SUMO2P15 SUMO2P19 SUMO3 SUMO4 SUN1 SUN2 SUN3 SUN5 SUOX SUPT16H SUPT20H SUPT3H
SUPT4H1 SUPT5H SUPT6H SUPT7L SUPV3L1 SURF1 SURF2 SURF4 SUSD1 SUSD2 SUSD3 SUSD4 SUSD5 SUSD6 SUV39H1 SUV39H2 SUZ12 SV2A SV2B SV2C SVBP SVEP1 SVIL SVIL-AS1 SVIP
SVOP SVOPL SWAP70 SWI5 SWSAP1 SWT1 SYAP1 SYBU SYCE1 SYCE1L SYCE2 SYCE3 SYCN SYCP1 SYCP2 SYCP2L SYCP3 SYDE1 SYDE2 SYF2 SYK SYMPK SYN1 SYN2 SYN3
SYNC SYNCRIP SYNCRIPP1 SYNDIG1 SYNDIG1L SYNE1 SYNE2 SYNE3-AS1 SYNE4 SYNGAP1 SYNGR1 SYNGR2 SYNGR3 SYNGR4 SYNJ1 SYNJ2 SYNJ2-IT1 SYNJ2BP SYNJ2BP-COX16 SYNM SYNPO SYNPO2 SYNPO2L SYNPO2L-AS1 SYNPR
SYNPR-AS1 SYNRG SYP SYPL1 SYPL1P2 SYPL2 SYS1 SYS1-DBNDD2 SYSRN SYT1 SYT10 SYT11 SYT12 SYT13 SYT14 SYT16 SYT17 SYT2 SYT3 SYT4 SYT5 SYT6 SYT7 SYT8 SYT9
SYT9-AS1 SYTL1 SYTL2 SYTL3 SYTL4 SYTL5 SYVN1 SZRD1 SZT2 TAAR1 TAAR2 TAAR5 TAAR7P TAB1 TAB2 TAB2-AS1 TAB3 TAC1 TAC4 TACC1 TACC2 TACC3 TACO1 TACR1 TACR1-AS1
TACR2 TACR3 TACSTD2 TADA1 TADA2A TADA2B TADA3 TAF1 TAF10 TAF11 TAF12 TAF13 TAF15 TAF1A TAF1A-AS1 TAF1B TAF1C TAF1D TAF2 TAF3 TAF4 TAF4B TAF5 TAF5L TAF5LP1
TAF6 TAF6L TAF7 TAF7L TAF8 TAF9 TAF9B TAFA2 TAFA4 TAFA5 TAFA5-AS1 TAFAZZIN TAGAP TAGAP-AS1 TAGLN TAGLN2 TAGLN3 TAL1 TALDO1 TAMALIN TAMM41 TANC1 TANC2 TANGO2 TANGO6

Factor: GATA2 (GATA binding protein 2)
